# Hermansky-Pudlak syndrome 10

Organism: Caenorhabditis elegans
Source: Alliance of Genome Resources disease annotations
Evidence codes: IEA electronic annotation

A Hermansky-Pudlak syndrome characterized by infantile onset of immunodeficiency, oculocutaneous albinism, and severe neurologic impairment, including severely delayed global development and intractable seizures that has material basis in homozygous mutation in the AP3D1 gene on chromosome 19p13.

Associated genes (1):
- apd-3 (AP-3 complex subunit delta;AP-3 complex subunit delta domain-containing protein): implicated via orthology, IEA based on AP3D1 (Hsa)

Identifier: DOID:0061300
Synonyms: AP3D1-RELATED CONDITION; HPS10
Parent terms: is a Hermansky-Pudlak syndrome
